Organism: Homo sapiens
Source: Harmonizome dataset Heiser et al., PNAS, 2011 Cell Line Gene Expression Profiles (part 2 of 2)
Set type: cell line
Association: gene-cell line associations by differential expression of gene across cell lines
Measurement: gene expression by microarray

Low expression, continued:
IFT54, PDE6C, GJB3, HAL, DEFA4, LRRFIP1, WFDC3, NLRC3, NEUROG1, SNCB, FABP3, CREBL2, SPIN3, CAPN11, AGXT2, FKBP1B, SEC24D, LRGUK, CHMP7, MYOM3, SLC12A5, SPTA1, RBP3, DES, ADGRF3,
MED31, ABCB11, RHOBTB2, ZNF747, MDGA1, ALDH1L1, KAT14, USH2A, TINF2, CNTNAP5, EPHA3, NPFFR2, ACOT7, USP9Y, LCTL, VSIG4, NRAP, RAB9A, FBXO6, SPG7, CDH16, PARK7, SCN11A, PROZ, NEDD4,
JPH4, IL33R, ZNF41, PPP5C, INSRR, TEKT1, DPP6, DEFB129, C5AR1, PKHD1L1, SMAD7, GCM1, KCNC2, ACTL7A, SYCP1, FKBP6, BHMT2, ARHGAP9, BAALC, NOX3, AIRE, MRGPRD, ST8SIA4, PPP1R16B, AKAP14,
SPACA1, ASGR2, BFSP2, EVX1, MIB2, SHANK1, KCNJ16, LRRC61, AEBP1, IL3, ZFX, RBM44, COL24A1, MYOC, RP1, RRAD, CLIC6, GHRHR, CARTPT, RHO, PRLHR, ZFY, APEX2, CD34, GLRX2,
UTY, BANK1, RPGR, PLXDC1, COL6A3, WFDC12, LRP1B, DEFB112, FSIP1, SLC22A16, TFE3, GRID2, PNN, ATP1A2, CA5B, CADM3, TRIM63, GPC1, CPA3, CFAP184, MYCNOS, PYDC1, ACSL6, INSM2, NGEF,
LRRTM1, NDST3, ADGRG5, GLIPR1L1, ITIH1, TNFRSF10C, PCDH15, VILL, POU3F2, GIPR, SLC5A4, ITIH3, RBP2, HDLBP, KCNH1, FRMD7, PADI1, RNPEPL1, LDB3, GRIN2B, CALN1, CTRC, SLC25A34, NEIL3, SHOX2,
CCL21, OR11L1, OR1B1, SCN10A, IMPG2, AKT1S1, FMO9P, KRT26, EPS8, DOK2, SNAP25, CD33, FAM43A, RGS4, CKM, PYHIN1, CRB1, BIN3, CYP11B2, APOL1, HAPLN1, RFTN2, DUSP26, FCRLA, GRM8,
COL9A2, TCP11, MASP1, LUM, TAS2R13, MCM3AP, FGF10, KRTAP8-1, HIGD1B, RSPO3, PTPRO, FARP2, ESPNL, ALAS2, PIWIL2, ZAN, MUCL3, TINAG, DHRS9, UBQLN3, KCNMB1, ENTPD4, WDR13, DDOST, SERPINA10,
NOTCH1, CYP4V2, WNT8A, LCP2, KLHL1, LDB2, ADAMTS12, DMP1, CSN2, SEC23B, SLC28A2, IL7R, BLID, GYPC, SCUBE1, PAPPA2, ZNF584, DIXDC1, SLC4A9, IQUB, PDGFRB, IRGC, ADAMDEC1, TRIM40, ATOH8,
ACTL6B, MIXL1, CACNA1S, PCDH12, MUC4, UPP2, ADAT3, CD1C, PNPLA4, PPP1R1C, SLC30A2, CAPN10, SLC26A8, SEC14L5, DOCK2, DPP9, CD3E, SERPINB9, OR51E1, BCL2L2, GIMAP4, GPBAR1, LENG1, TMEM158, LAMB4,
ITGA8, DDX47, LRIT1, DRC3, RNASE7, SPIN2B, CBLIF, RABGGTA, CCDC140, ZSCAN22, WDFY2, COL10A1, MMP3, FCRL6, LY6D, OR2H2, NES, SLC17A1, BLOC1S3, TRH, GRM1, CYP2W1, CDH7, TRIM21, RASL12,
AP3D1, SGPP1, GPR26, MRPL27, IDH3G, MICALL2, HAND1, SLC6A18, MEGF10, CRKL, UGT2A3, RNF183, LRRC7, CBLN2, PAOX, CCDC9, ABCC9, TGM4, ZNF175, EVI2B, PSKH2, CCK, GDAP1L1, LCMT2, TRO,
ZNF782, SCTR, RUNX1T1, TCTN2, PPEF2, NOX5, PAX8, EDN3, ITIH2, STMN4, ANKK1, KLRC4, DMRTC2, C6, SCN1A, PCSK1, PLAAT5, PPP1CA, SLC35A2, ZBTB16, DGKG, CRP, TMC2, TAAR8, RTBDN,
ZBTB32, SRM, KCNH7, CD1B, KCNH3, HRH2, CCN5, COPS8, DPEP2, IRF8, CADPS, CLDN20, ZP4, OR6V1, CD53, HDAC4, OR6N1, SLC9A3, LECT2, A1BG, SH2D4B, FAP, SEPTIN2, ZNF784, ADCK1,
TMEM59L, TAS2R10, GALNT8, YPEL4, COL11A1, PGLYRP1, LZIC, CD4, PURG, GAP43, UBIAD1, PLAC1, SPEN, KCNIP2, ABI3, AP2A1, CSMD2, NANS, VSIG2, PITPNM1, ZNF804B, TMEM179, CYP4F8, SERPINH1, ARHGEF15,
RPS6KB2, G6PD, ZNF133, SLC17A6, GDPD4, GLYAT, THBS4, CACNA1G, CD40LG, MAB21L2, CST5, SH2D6, GPD1, APOBEC4, GPX5, SV2A, VCF2, FGD5, PRPF39, TAAR5, ACYP1, MEP1A, FBXW12, ACVRL1, TMPRSS9,
ABI3BP, ABCA7, TSHR, REEP4, ZNF460, TRPM5, SCN2B, PCSK9, GPR135, PTH, LGR5, TREH, POU4F2, ZNF324, RP2, RBMXL2, NCAN, KNG1, LHX3, SCN7A, ITGAM, PRNT, GABRR1, PRKACG, MED14,
KIF17, SLCO6A1, CHRNA4, AQP2, CLXN, GIMAP8, TSPAN16, RGS18, GRIA4, KLHL6, MAGI2, SOX17, GPR171, FEZF2, ITK, CSF1R, GADL1, CNN1, ADGRL3, SLAMF1, UGT3A2, ACOT11, CYP19A1, HTR1D, IRF3,
HRG, LIX1, TAFA3, SLC49A3, M6PR, GOLT1B, HSPG2, KCNS2, KCNC1, PGLYRP3, ACTL7B, ZNF211, SMCR5, RPE65, PANK4, GSX1, MOS, SPTBN5, ATP6V0D2, FOXI1, ANKFN1, B3GNT6, GPR82, SPTBN4, ZNF512,
LGALS12, KIRREL3, HLA-DPB1, LRRC47, NTNG1, TEKT2, PEX14, TREM1, SYNPR, GATA1, SLC38A5, NDST4, ELSPBP1, SLC6A3, ARMCX5, BDNF, APCDD1L, ZNF226, PZP, FABP6, ATF5, EXTL1, ASZ1, STAB1, HAPLN2,
RDH8, ECM2, CD28, USHBP1, FTSJ1, DSCAML1, IVD, TGM6, GUCY1B2, TIMD4, S100Z, NKX2-5, CMBL, OR4X2, SLC47A2, PNLIPRP1, HTR3C, SELP, BSND, CPZ, GPR151, CALM1, ASB17, TMEM176A, TEX101,
GIMAP6, PLCB2, GPX6, TNNT3, COL3A1, DPPA4, SLC34A1, TRIM5, ABCC8, KCNJ12, ADCY5, FSCN3, BEST2, PECAM1, MCHR1, JAM3, NOTCH4, SLC12A3, TBC1D2, IL2RB, CRNN, FRMD1, AGBL4, NLRP12, ADAMTS20,
CCDC141, HTRA4, MFAP5, PXN, CLEC12A, HGFAC, MYO15A, LY9, GARIN3, P2RY13, SH2D1B, TSGA10IP, APBA3, PRAMEF2, MSX2, HDGFL1, SEMA3G, PGK2, AQP8, OR13C3, SAMD14, CLEC4D, COL21A1, LCE2A, KCNB1,
RNF133, ZNF785, AGMAT, CACNA2D3, OR2G2, CLDN10, GSX2, ART4, ITM2A, DNAJC16, LRRC10, CORT, MYBPC3, DDO, MTCP1, RPA4, PRDM14, CASR, F11, VAMP1, GRIK2, R3HDML, F7, CCR3, CARD11,
KCND3, CDC20B, IL36R, FBXL21P, CXCL14, ZBTB45, CDH12, NCF2, SAMD7, APOA5, DOHH, H1-6, APC2, SCN3A, TMEFF2, BSCL2, NEU2, FBXO39, MRPL54, MAGEB18, PARP15, DNAH9, TNFRSF9, GRPR, PKD2L1,
NLRP3, CMTM5, IL16, COL19A1, GPR17, PDE6H, CSMD1, SNTG1, S100A7, CHRNG, TRIM67, SLC16A8, ZNF586, ZSCAN10, GLRA2, PLA2G12B, SLC24A2, NPTX1, EPB42, BSN, SLC1A7, SLC11A1, WFDC13, CFAP100, GALR1,
METTL3, DHRS2, MSH4, PRR4, EXOSC10, TRIM31, ADAM7, OLFML3, ADAM33, GIMAP7, MEOX1, IGSF6, FCER2, CD70, NDUFA10, CALCR, LBX2, DUSP13B, TP73, TMC3, NPAS3, KISS1, PTN, LOXL4, DNAJB13,
SPCS3, OAZ1, VPREB1, ZNF526, AMMECR1, CYP4F22, SPATA16, OR5AC2, TRPV3, SSTR1, HHATL, KLF17, MAPDA, PDE11A, TNNI1, OR51I1, SCARA5, CDH15, PAX4, VWC2, FOXO1, SAGE1, OR13C8, DRD1, ROBO3,
OXA1L, HRC, HSPA12A, DBX2, ARMCX4, PNKP, SYNJ1, CDIPT, XIRP1, H2AC6, TNFRSF19, HCRTR1, CD84, ADAMTS4, CCDC27, ALOX15B, OR51Q1, ABCB4, P2RX3, F2RL3, PENK, IGSF21, PASD1, ROBO4, DISP2,
UNC5D, MYO7A, PPEF1, OR2B11, PIWIL1, NLRP8, TIMP1, MMD2, FCRL2, GPR61, GPR35, KITLG, LUC7L, SACK1E, CPNE6, ZBED2, DMGDH, SP140, RAP2C, RHAG, GNB1, NEXN, FHL5, UCP3, IL6,
SLC2A7, CHRNB1, KCNK3, EVC2, SERPINI2, XKR5, AADACL2, GAST, PRSS35, ASGR1, GRIN2C, KEL, TAS2R14, COL17A1, MCHR2, FOXP3, TG, RGS22, IYD, SEZ6, VIP, NINJ2, CD6, POU3F4, SYN3,
LAPTM5, PRDM16, CCDC87, CDA, BBS12, XPNPEP2, CD1E, MLPH, IL10, KCNG4, OR2L2, IGLV6-57, GALE, TXNDC17, CXCL5, GP1BA, CYP2C9, PROP1, ALDH16A1, SARDH, PDE2A, MAGEB1, ADIPOQ, MRPL43, ZBTB1,
ADAM30, GRIK5, NUBP1, PROK2, GIN1, MYO18B, CST7, ATP2B2, OR5D14, RHBG, FCAMR, RALYL, ITGBL1, DNALI1, CCDC116, ADGRE3, SLC67A1-AS, RNF212, GPR39, GYS2, TMEM174, HLX, MAGEB6, BTBD16, P2RY4,
HRH4, DRC7, WFDC8, PSD, FCRL3, RFLNA, DYNLT5, PLA2G1B, HMGB4, CCR9, TREM2, KCNJ10, TNFRSF4, CD247, SLC7A4, TMEM105, SLC3A1, ZNF674, POLR3E, CGA, ROS1, RETNLB, SPARCL1, MMP13, MSR1,
HAVCR2, HOXD4, IL17C, BMPER, CDH4, ITGA3, FGA, HERC3, RFX4, RIBC1, HCRTR2, DUSP5, DSG4, RAB38, HIF1AN, KIF2B, PADI3, ABHD12B, CYP11A1, HEXIM1, KCNT2, TEKTL1, HSD17B8, SCN9A, ADAM18,
MYH8, FUZ, SFRP5, PIR, COL5A3, EFCAB6, TRPM2, PCDHB18P, ACOT12, CYLC2, IL22RA1, NIPA2, OR9G4, VSX1, GPR32, NAT2, ZBTB7A, GATA2, POLA1, SLC7A13, SLAMF7, TM4SF19, PLN, SI, STK25,
THAP6, IRF7, INHBE, CHRNA2, ICMT, TMEM26, SIRT6, AICDA, PRDM11, GDF3, NOS3, PAX7, NPFF, CHMP4A, IL17D, TNFRSF14, OR4D2, CYBB, KLHL30, PPP1R3A, PSG2, PSMB5, GSTO2, H1-7, ST3GAL5,
OR5P3, VEGFD, CFL1, CD163L1, CDH17, SPAG6, HDC, KLRF1, MFSD8, TSSK1B, OR6W1P, RBM19, MPP4, TNP2, MYH4, NKD1, ITLN1, BMP1, CNGB1, COL1A2, F2RL2, PDE6B, KIR3DX1, CHIT1, TNFRSF6B,
SERPINB13, NTRK3, FGR, CLEC1B, ADGRA1, ANGPTL7, SLC13A2, ST7, ZFP42, SCN4B, ABCA10, HOXB3, XIRP2, SLAMF9, ZNF510, PLA1A, ITIH5, SEC23IP, PSTPIP1, IL22RA2, SCAMP4, PLEKHA4, GRIK4, HPCAL1, SSTR3,
ZNF576, NKX2-6, ADAMTS17, JAML, PFKFB1, RASIP1, SLC17A2, KCNA7, WNT2, SLC17A3, PODN, SLC39A14, GFRA4, RAB37, VTN, SPRY4, MRGPRX2, RECQL, GDF5, TTLL5, HTR2B, THSD4, NKX3-2, SEMA3C, CROT,
TP63, SIGLEC1, CLEC10A, CLDN18, PHF8, POU2AF1, SPATA3, SERPINF1, FTHL17, GZMM, DIRC1, MUC7, HERC2, PARVG, IL10RA, TNFRSF8, CLDN19, SFTPB, MBTPS2, LTK, PAX3, IGHM, SHROOM1, OSCAR, STK11IP,
OR1F1, TRBC1, FGF19, CHL1, ABCC12, SLC60A2, CFHR3, SLC15A3, IL13, CPT1C, PTK6, COX6B2, SLC25A18, GPKOW, ACTA1, SLC26A5, HTR1A, ZDHHC19, SGCG, SOD3, SEZ6L, ANGPTL5, PCYT1B, ANKRD53, ADAMTS18,
ZPBP2, IL1B, EPSTI1, CNTN6, DGKB, ATG9B, SPANXD, POMC, SLC22A6, RLBP1, MYBPH, CSN3, APOLD1, ABCG5, WDR5B, FLNC, AFM, VASP, ATP6AP2, DNAJB14, MYH11, BIRC7, OR13J1, MZF1, DMRTB1,
SCN2A, CD27, OTOF, MPO, IFNG, ZFYVE26, DMXL2, OPA3, EDAR, MSLN, SLC7A7, FAM120C, KCNA6, SLC4A10, EDN2, CDH23, AIPL1, KCNE4, KLHL20, PTPRN, OR10Q1, GCKR, UBQLN2, NUAK2, MYCT1,
POLR3D, TFAP2D, ADGRD2, TXNDC2, HSD17B13, KCNF1, BRDT, ZNF81, IL38, SGK2, OR1I1, OR51B2, CNGA3, NKX6-3, COL9A3, HS3ST4, LY6G6E, EPX, CLEC4A, SCLY, MBD3, LOXHD1, TSPAN32, COL9A1, GNG13,
RNF17, CASQ1, DLK1, ASIP, TYRL, SLC25A28, OR13A1, TBX6, RXFP1, GSG1, KRTAP3-1, TIE1, CPEB2, ADAD2, LRRC4, XCR1, CHIA, NIPBL, NAT1, MAGEC2, ZNF154, OTUD5, ACOX2, ARHGAP15, REC8,
SCN4A, P4HA3, SLC6A1, INSM1, ATP6V0D1, THY1, TNFRSF1B, MAP1A, CD5L, HPX, HAPLN4, SLC22A1, IQCN, F10, USP9X, SLC13A1, LRRC31, IRAK2, COL13A1, ACSBG2, SHD, OR52N5, PPP3CC, CRTC1, LRRTM3,
PNLDC1, EFHD2, GP2, KCNE5, NXF4, FUNDC1, CRYGD, SLC17A7, ZPLD1, TM9SF4, TNFRSF1A, NLRP4, AEBP2, RFX1, SELE, PHLDA3, KLHL4, SORCS1, TAS2R1, CCDC17, PHLDA2, IL17A, NLRP14, ARHGAP24, PANK2,
AP2S1, HPN, CTTNBP2, SPAG7, TARDBP, CTSZ, AP4S1, CAMK1, GDF9, SCGB3A2, CHD5, BAIAP3, ABCG4, MUC17, MRGPRX4, SERPING1, PHOX2B, NID2, FAM27E5, RAPGEF3, LYZL4, ARL4D, CASP10, STK32B, SYNE1,
KCNJ9, KCNIP4, WFDC5, HCLS1, OR1J1, KLK13, ADGRB3, TRIM28, STARD13, MS4A10, AOX1, MMP26, PER2, ADORA3, RAB4B, ADH4, CNTNAP4, OR4C11, SPATA4, NRG1, TAS2R60, GDNF, P2RY10, DSCAM, METRN,
HOXD11, ZNF99, CNGA2, ALDH3A1, TDO2, SRPK3, NFIC, HTR1F, LIPF, SYAP1, IL21R, OR4K14, C1QB, MAN2B2, OTOA, IL4I1, SERPINA6, GABRD, TAS1R2, FIBCD1, NUDT18, SLC36A3, LRRC25, SPIB, ROPN1L,
MORN1, SLC22A4, ZCCHC10, ISG15, NR2F1, CTAGE6, HLA-DQA1, STX1B, IL11, HCN1, OR5T1, OR2M7, ABHD8, TGM2, GARIN6, GPR18, WNT16, CFP, CMAS, TRAM2, ITGAE, ADGRB1, NPTX2, ABCG8, GRIA2,
HIF3A, HCFC2, ARMCX2, GLDN, KRT28, SLC7A3, BCAS4, LIN54, IRAG2, HOXD1, NLRP1, TAS2R41, UTF1, NLRP10, CHRD, AQP6, KAAG1, KLHL29, CRYGB, TBX21, DACT3, SNTB2, LGALS8, REG4, CD99,
GPR88, COL20A1, HIVEP3, ADGRG7, PHKA2, MYH3, TRIM68, CPLX2, SUCNR1, TEP1, GABRR2, ZC3HAV1L, RBPJL, TSR2, STAB2, POLR3B, DNAJB8, MGLL, HJV, DPP4, LRIT3, DLL1, LILRA4, WNT1, CPB2,
PPP2R3C, C7, OR5D13, LRRC17, NXNL2, GK2, ADCY2, KRT24, CCL11, FBXO42, GCM2, ADGRL4, PLA2G2F, TRARG1, VIL1, TCL6, GATA4, ZRSR2, KRT82, CD160, TPBG, ZSCAN4, ERN2, ASPHD2, DNAH8,
POLL, MIP, EMCN, INTS5, LIPE, BICRA, LMOD3, CYP17A1, LRFN2, MYL1, NAGPA, TRIM60, KCNN3, POSTN, APCS, TACR3, CRHR2, DDHD1, FGB, SPAG17, SULT1C2, ZFYVE28, CYP3A4, OR2AT4, HMGA2,
ACP3, CBLN1, A4GNT, ITGAL, TRIM14, BDKRB1, CFHR5, SLC4A1, MN1, SEC31A, RARRES2, HOXA3, SPATA19, BCAR3, FLII, ZSWIM2, CPXM1, IL26, CTLA4, GPR84, SEC61G, SYT13, TNMD, MARCHF10, DRC8,
ANXA13, BCL11B, GPRIN3, BLK, XCL1, SPINK5, SCT, SPI1, OMD, SLC17A4, TAGLN3, NCR1, STAR, CMYA5, CIMAP1A, MOSPD2, NCR2, SLCO1A2, IGSF22, TSNAXIP1, GPSM3, VSTM2L, TMEM25, RAB33A, ITPK1,
CD79A, CACNA1C, PTPRH, XDH, OPN5, MAGIX, FGF8, HTRA3, AXL, CCDC63, MYBPC2, IHH, ADAMTS14, C2, BCL6B, CYP7A1, CACNA1F, FASTKD5, WNT3A, TAL2, VCX, SRGN, GDF15, MED19, MAEL,
MMRN2, HSH2D, SPNS1, TRIM17, HTR1B, TDRD7, MYOD1, COX6A2, ZMYND10, ANKRD2, TMEM100, PLP2, TAL1, SEC23A, CLCF1, ATP4B, CLEC4G, EPHA7, SIRT4, SLK, GSG1L, MAT1A, TRPA1, HMGCS2, SERPINB3,
KRT72, A2M, CHRNA1, ZNF488, HECTD1, LTA, PGLYRP4, KCNJ6, SLC25A2, GGN, PLTP, FXYD4, ENPP2, ACP4, U2AF2, ACAN, COQ6, LRCH2, CDK2AP2, GJA4, OR52A1, APOB, CACNA1H, SEMA5A, TTC12,
PDIA2, ADRA1B, RP1L1, LHCGR, AMIGO2, PDHA2, ZCCHC13, OPTC, IQCF1, EMILIN1, KREMEN2, SALL3, IFNA7, IGLV3-16, OR52M1, GFAP, COPS7A, GALR2, AKT1, PURB, LCK, ZNF214, GUCA1B, CACNG5, ADCY1,
TRBV5-6, CPS1, ADCY4, PROC, GPR101, KRTAP10-7, OVCH1, IL15, FGF7, SIGLEC10, NIBAN3, HEBP1, TTC16, HUWE1, ABCD4, GLT1D1, TOP3A, PPP4R3A, NSFL1C, MYPN, CORO6, PNOC, SLC22A11, GNG8, FLT3LG,
CAV3, OR5AR1, MAK, ANGPTL1, IL5RA, TMPRSS6, APOA2, RIT2, SPATC1, CDH22, PXMP4, LRRC4C, ALKBH3, FBXL9P, TXNDC8, ADRA1D, PARVB, PTPRN2, CD2, AMELY, GYS1, ZNF580, FGFBP3, PNLIPRP2, SHBG,
HACD2, H1-8, IL17F, EML2, KCTD14, ANKDD1A, PGAM2, ACMSD, CFHR4, ZNF367, SACK1C, ABCA13, NR1I2, B3GNT8, DAP, UBR1, HNF1B, GNB3, CHRNA10, CDK5R2, RRAGC, HPD, GHRL, KCNMB2, ALDH8A1,
HBE1, HTATSF1, XPO7, YY2, OR52N4, TLCD3B, ENPEP, GCHFR, KCNJ13, LIPG, CPN2, CXCL6, FBP2, HK1, ZEB2, SEC31B, PHLDB3, ELOVL3, LRTM1, COL22A1, RBM10, MBD3L1, CFAP70, OR2A25, DNAI1,
HOXA4, HSD3B1, WWC3, CD48, CA6, REN, ICOS, PQBP1, FCRL5, CLEC3B, PRAME, CABP7, GABRB1, TUSC1, PBOV1, SLC13A5, SPACA5B, MATN1, PCDH10, OPRD1, HSD17B3, AVPR2, ASPN, FYB1, TRPM3,
LHFPL5, ADAMTSL1, EGR4, PCDHB7, ARHGAP6, UNC5CL, RGN, PTPN1, TENT2, NPPC, HOXC8, SIGLEC8, REM2, IL13RA2, TBC1D21, CAPN9, LRRC15, TNFRSF18, NETO1, DUSP4, ASB4, LINGO2, ATP4A, BCL3, DKK2,
NPHP4, MMP1, MTNR1A, NR2E3, SLC22A13, PIGA, PTPN5, EPN1, ENPP7, FMR1NB, TMPRSS12, FOXD3, ANKS4B, LRRTM4, TFEC, NRXN2, VSX2, OR2C3, AJAP1, LYPD3, PTPRQ, GAS2, SIGLEC6, MEGF11, CD163,
AIFM3, RAB2B, OLR1, SYT6, VIPR2, TAFA1, LAT2, DNAJC11, HAO1, PLA2G4E, ZNF365, FIZ1, FKBP10, SULT2A1, PKLR, TLR4, SMPD3, MMEL1, HKDC1, OR52E8, PTPRC, LAX1, DPF3, FGF1, CSF2,
SAFB2, CACNG3, CXCL12, XKR6, PMP2, RNF113B, SLC17A8, SCGB2A2, MNAT1, GHSR, DLGAP2, OR5L1, FEM1C, PLCD3, RTP1, PLXNC1, CCDC22, OAS2, REM1, CPXM2, BEGAIN, STUB1, TAC3, FAM47B, ANKRD45,
AIM2, PIK3C2G, CYP26C1, SLC5A10, CA4, DYDC2, VWCE, SLC22A9, CACNA1A, ADCYAP1R1, LIN28B, MTTP, PDE6G, FHOD1, PLCXD2, PLA2G4B, MEPE, ZNF547, SP5, MYCBP2, CASC2, NIPA1, CCDC83, INSL5, CNTN2,
RAMP1, NUDCD3, PAAF1, GTF2A1, MYOZ3, ASPA, OR10J5, C1QTNF4, TFAP2B, NLRP7, LRFN5, EGFL6, GPR179, USO1, MUS81, WDR44, ANKRD33, GRK5, KRTAP12-4, PTPN22, TPO, NKPD1, CHAF1A, UTS2R, TAS2R9,
RNASE12, DEFB125, TICAM1, TRIB3, LIMS2, AANAT, YIPF7, MDFIC, TNP1, MYRIP, PIK3R2, KLF1, UXT, ZNF428, LST1, OR52N1, SPSB2, AQP1, ABCB5, SPARC, HTR3E, FLI1, CASP14, CST9, SLC38A6,
MID1IP1, FGF17, SLC9A5, UBE3A, GP5, DBNL, AQP11, TIGD4, IFNA8, PLA2G2A, OLFM3, DPEP1, POLR2A, SAMSN1, CA7, ATP6V0C, MYL9, GLRA1, LPIN2, APOH, HCK, OTOR, KIF13A, IL12RB1, CASP5,
CDH9, LEP, EHD3, ERRFI1, NECAP2, CD248, CEACAM8, OPCML, H2AJ, FCER1G, ITGB7, KIAA0319, GIMAP1, LEAP2, ATP13A2, CLEC4E, PTPN7, TPST2, BCL2L10, PRR16, KLHDC8A, GSTCD, TFCP2, MED10, OR1N1,
VPS16, ZXDB, SPNS3, GAD2, SOCS4, SERPINB4, ZNF2, ABCC2, BMX, IGKV4-1, FANCB, ADRB2, PDLIM4, UGT2A1, SDCBP2, TMIE, CDC42EP5, TGM3, RAPSN, DRC9, CRYBA2, CYP11B1, SPRR3, LGALS14, MATN4,
CACNA2D4, MAP6, CIITA, IGHA1, WNT10A, NR5A1, NUDT14, PKD2L2, NPC1L1, PRDM7, TTR, HSD11B1, GCNT4, HTR3B, TH, GDPD2, VN1R5, TLR3, NRXN3, FSTL3, ZNF541, FNDC5, ALPK2, DDX3X, COLQ,
KLHL3, GPAM, KYNU, JOSD2, SOX1, HOXB4, PTAFR, CDH18, ITGA7, FGL1, KHDRBS2, RXFP4, ZC3H13, CYFIP1, C8A, MAMDC4, APOM, PCSK2, FMR1, RBM3, EEF1A2, RTL4, OR2J1, MMP16, AIP,
SRMS, ICAM5, ARMC2, TM4SF5, COX18, TGM7, CCDC13, HPCAL4, NECAP1, RETN, CLCA1, FADS6, OR2AK2, OTOP3, MTNR1B, ALKBH1, PLA2G3, FRZB, ANKRD42, TRIM23, ABCA9, ADRA2A, CDH19, ZBTB6, CD36,
FGF20, FGD1, GIMAP5, PHTF1, ERG, RD3, MYBPC1, FST, GPR148, HHLA2, GLI3, CPSF2, ADGRE1, KNDC1, SLC45A2, KIF5A, PCDHB6, PHYHIP, STC1, TNF, OR6C76, AP1S2, PEX5L, UGT3A1, MNDA,
TERF2IP, SLC4A3, BCAM, CLSTN1, WDR64, SCUBE2, CHAD, WDR76, CCR4, OTX2, KCNG2, HSPB7, SERPINF2, OR10A7, MYO1C, TFAP2E, CTSG, XRN2, GABRG2, GAL3ST3, KCNMA1, SKAP1, GDF10, MIA2, PAQR9,
LHFPL3, CDSN, SYCP3, CCDC70, LCN8, GPR52, MFN2, THAP3, CLIC3, TBXA2R, GNAI2, CEACAM7, PINK1, SYT9, NCBP1, DAD1, NDUFB2, DSCR4, EPYC, GABRA1, TULP1, VIT, FOXR1, IL22, MATN2,
CD1A, TMEM270, CNGB3, DRP2, KLF8, GNL3L, DACT2, OTUD6A, NKG7, MRPL51, CYP24A1, PRAF2, TRIP11, NPHS2, CHAT, MEST, MAPK15, TMEM95, JCHAIN, PID1, RAB34, SFXN5, ABCC3, TUBGCP5, ADAMTS6,
MARCHF6, GLRA3, PTPRT, FOXJ1, PFN4, PNMA1, SLC22A7, TYRP1, KRTAP17-1, OXER1, CAMK1G, DIP2A, IRAG1, COL16A1, EPHA8, AQP10, SPZ1, GIP, CYB5D1, C1QTNF8, GALNT6, BMPR1B, UBQLNL, DNASE1L1, SCYL1,
TIPE1, VPS37D, SCG2, SLC44A4, ADAM20, RPA3, RAC2, GATA5, ANKS3, CDKN3, ST18, MPG, FGG, PHF13, CYP2C18, DSPP, USP50, MMP24, ZNF671, MYH6, BAAT, HS3ST2, MAGEA4, WFDC9, SLC6A13,
LRRTM2, ITGAX, AGXT, MAGEA10, CXCL9, RHOXF1, CCDC85B, VEGFC, CAVIN2, LRRC9, UMOD, SULT4A1, FMO3, DSCR8, CD19, LRRC36, PRSS21, ALB, PELI3, SLCO1B3, MCM8, OR6B1, CLCN6, AMBN, TENT5A,
OR2B6, NR0B2, ZIC3, GSTA3, SUCLA2, OR8U1, HECW1, OR10K1, NLRP11, ANKRD55, C1QTNF7, MUSK, ZNF655, ADAMTS2, SLC36A2, C8B, CPO, G6PC2, AADACL3, TIPE3, FCGRT, HRH3, NPY, SLC5A7, INTU,
C1QTNF2, OGDH, CTCFL, CLPTM1, IFNA5, KLK11, OSBP, SIRPB2, DCLRE1A, EVI5L, VNN3P, KLRC3, ETHE1, NLRP5, PLVAP, KLK14, SP110, MADCAM1, KCNK7, CCL16, MEFV, GDF7, NGFR, LINGO4, ADAMTS8,
OR5K3, DMBX1, CCM2, MLN, RYR2, SIT1, GRAP, FGF22, DEFB110, ENOX1, MEP1B, S100A6, CCDC8, SIGLEC9, COL2A1, VCAN, BAIAP2L2, CYP4B1, GPR152, TAOK2, LRRC19, LRRC39, DIO2, ASB18, AZU1,
EBP, IL17B, ZNF615, DACT1, SLC10A3, PRL, ZIM3, OR5H2, TNNC2, S100A16, LRP1, SLAMF6, TCP10L, OR1L8, CORO1B, RBBP7, DNMT3L, MAGEB2, KLHL34, RTN2, SDF2L1, BNC1, DPYS, LAMP1, MMP10,
F2, CCL13, CSMD3, TMEM119, EXOC3L2, S100A12, GATA3, KCNK12, NAPA, CNBD1, CTNNA2, PRAMEF8, ATP8B3, LGALS4, TLX2, AFP, NFKB2, ITGA2B, GPR25, PTHLH, GPR150, HCN4, SALL4, SULF1, CHST7,
ADCY8, VAV1, CPN1, BRCA2, MXRA8, HTR7, SLC16A12, SLITRK3, ZNF17, NOL9, ACSBG1, ALX3, PCP2, NPR1, MRGPRF, CAGE1, SF3B2, CXCL13, CYBA, MYF6, GZF1, ATCAY, PTF1A, PIP5K1C, DAO,
CHGB, XRRA1, HNF1A, ARID3A, TCN2, IGF2BP1, BST2, C1QA, CSPG4, ALLC, ZP1, PLA2G4F, PLA2G4D, ALOXE3, VRK3, TNFRSF10A, ARSD, LGALS3BP, HEMK2, APOF, ABCC6, RXRG, VWA3B, SLC6A12, DSCR9,
IFI27, CCKAR, ATPAF2, RDH13, UBE2F, MAGEA12, SLA2, CALR3, CD300A, ARGFX, ETV7, LYG2, STAC2, TAS2R38, PCDH7, DYNLT2, PBX4, KRT25, TJP1, SLC5A2, TMEM139, PCDH17, RNF39, SEC14L4, YJU2,
CER1, AMELX, OR51E2, CAVIN3, DNAI2, FMNL1, ZNF683, NDUFS7, NCKAP1L, GREM1, POU3F3, ISLR2, TIRAP, MCF2, PNMA5, OR2F1, FGFBP2, DPT, PDE4C, MYT1L, CATSPER1, OR8J1, PIH1D2, CIDEA, SLC25A14,
MDS2, RRBP1, COPZ2, POU3F1, ZRSR2P1, EDNRA, EGFLAM, POLD4, HPS5, RCSD1, CEND1, IFI16, FCRL1, ZNF132, ELAVL3, SORBS2, OR2AG1, WSCD1, CEACAM20, ACTRT1, COL8A1, ENTPD7, ERLIN1, OR8D1, TNFRSF10B,
COL5A1, UNKL, CCDC81, RUFY4, BBS4, ASB2, TEX14, NAPB, RDH16, TNIP3, FAT4, OR51B4, FABP2, CLEC3A, DCN, ZBTB48, CBFA2T3, DNAJA4, DAAM2, SPATA8, SPOCK2, ABLIM3, GUCY1A2, CREB3L1, UBE4B,
COL8A2, TRIM3, OR10W1, FBXL22, NXF3, TMED10, KLRC1, LZTS1, CNOT3, KRTAP10-9, FKBP3, AMHR2, PPFIA2, PCSK4, TMT1B, S100P, BMP2K, ANGPTL4, KLHDC7B, ZBP1, CLDN17, FGD6, GRM7, FMOD, KCNJ3,
PTS, ZEB1, ADAMTS15, SLC6A7, TRIML1, WDR20, FASTKD3, KRT27, CMKLR1, DUSP16, PRAMEF7, PTPRZ1, TMED8, MS4A7, PPP2R2B, MGAM, PPP1R14D, SNCG, CLCA2, IRX6, DQX1, SETBP1, TMEM107, NAV3, KIAA0753,
IGLV5-37, VPS13D, PAH, PLCL1, LTO1, TMEM37, MAOB, RAB3C, RAD9A, SNIP1, APLN, HAP1, TKTL1, SSX1, BDKRB2, PTGFR, CD226, BBS1, PPP2R1A, GRK4, MRPS34, ECM1, B9D1, SLC35A1, LDHAL6A,
CYP2C8, SUSD2, HOXB6, ABHD1, ANGPTL2, OR52H1, IZUMO1, ALG5, DMPK, ARL14, TMPRSS4, C1S, TAGLN, GJB5, SMCR8, PDE4DIP, ARMC9, CDH11, TRIM55, GPX2, THBD, BRMS1L, ZNF764, SERPINA5, GNA11,
MYCN, PHACTR3, GCH1, PHPT1, SLC2A10, FSIP2, ANKFY1, MAGED1, HOXD10, GRWD1, PSG4, MAOA, SAC3D1, WDR25, HS6ST3, SLC18A2, HOXB2, MME, HEATR4, CD22, B3GNT1, SH3PXD2A, GJB4, SLCO1B1, POPDC2,
L1CAM, HDAC6, CCL26, TNFAIP6, GALNT10, HSD3B2, C1QL2, GFRA1, TRPC5, MMP8, FFAR2, IL20, WDFY3, SYT5, TNNI3, TEDDM1, TTC32, OTOP1, DNASE2B, STRN3, EHD2, KCNV2, TGFB1I1, TRIO, IFT70A,
SLC26A1, FAM110A, SELENOW, POMT2, ZNF366, STAT4, NHLRC2, DPYSL4, CYP2B6, FCN3, CGNL1, ANXA10, RHOH, PYY, OSGIN1, OR6K2, TFF3, SYP, DLC1, TFF2, NPY6RP, TRIM9, FBXO44, ASTN2, PTPRA,
TCERG1L, GPX3, COL4A6, SLC1A2, MCTP1, SLC35D1, ITGA5, MGAT4C, COL5A2, MUM1, CPT1A, ARSL, PLPP7, OR4F5, ZP2, PIP4P1, SLC39A5, CD93, LIME1, KCNK16, LOXL1, LRRC3, PSG6, CDH5, WDR86,
OSTM1, OR5A1, CD209, ALDOB, SLC39A3, IGFBP7, FEZ1, MMP9, DYNLRB2, ME3, KDR, CEP164, MVP, DIO3, ABCG2, SACK1A, AQP5, OR4N4, ETV1, ALPI, B3GAT2, MAGED2, GPR34, ENTPD1, SYT1,
MARK4, RNF175, IL1RAPL2, ACY3, SLCO1C1, STRA6, SYT2, CTNNAL1, SULT1E1, CXCL1, PCK2, SLC16A5, ING5, SRPX2, FSTL4, PRKG1, SEMG2, MMP14, OR5D3, ARMCX1, ESM1, FAM124B, TRPV4, CYP2S1, WAS,
DUOX1, BCL2L14, MAP1LC3A, LFNG, CSTA, CDH10, GIPC2, PRRT3, HSPB8, TWIST1, TMEM156, ICAM1, FBP1, FOSL1, SYTL5, CDH2, TNS4, CAPN5, USP51, ZNF215, CAPN13

Set: HCC1599
disease: primary ductal carcinoma (Cell Line Ontology, CLO_0003641)
